Compound: ML140
Species: Homo sapiens
Database: Probes & Drugs

Targets (6):
- OPRM1 (opioid receptor mu 1): biochemical pActivity 6.51
- HTT (huntingtin): biochemical pActivity 4.95
- ALDH1A1 (aldehyde dehydrogenase 1 family member A1): biochemical pActivity 4.4
- OPRK1 (opioid receptor kappa 1): biochemical pActivity 6.07; cellular pActivity 6.39
- MAPT (microtubule associated protein tau): biochemical pActivity 4.7
- OPRD1 (opioid receptor delta 1): biochemical pActivity 5.96
